GO term: coreceptor-mediated virion attachment to host cell
Species: Bos taurus
Database: Gene Ontology annotations
Description: The process by which a virion attaches to a host cell by binding to a co-receptor on the host cell surface.
Identifier: GO:0046814
Synonyms: virion attachment, binding of host cell surface coreceptor
Parent terms: is a virion attachment to host cell
Aspect: biological process
Evidence codes: IEA electronic annotation

Genes annotated directly (1):
- NECTIN2 (nectin cell adhesion molecule 2): involved in, IEA
